Disease: methylmalonic aciduria due to methylmalonyl-CoA mutase deficiency
Species: Homo sapiens
Database: GenCC gene-disease validity submissions
Identifier: MONDO:0009612

Genes (1):
- MMUT (methylmalonyl-CoA mutase): definitive (autosomal recessive, ClinGen) PMID:1970180 PMID:4654847; strong (autosomal recessive, Labcorp Genetics (formerly Invitae)) PMID:251000 PMID:15781192; definitive (autosomal recessive, G2P) PMID:1670635 PMID:1968706; strong (autosomal recessive, PanelApp Australia) PMID:1977311 PMID:11528502; 1 more
